Organism: Homo sapiens
Source: Enrichr library PFOCR Pathways 2023
Set type: genes read from a pathway figure of a published paper
Resource: https://pfocr.wikipathways.org/

Genes (12):
LPL, UCP1, UBC, HMGCS2, AQP7, PLTP, PPARA, ILK, MMP1, CPT2, MMP1A, FABP3

Gene set: PMC4277084 F3
Study: PMC4277084
